Organism: Drosophila melanogaster
Source: Alliance of Genome Resources disease annotations
Evidence codes: IEA electronic annotation

Associated genes (1):
- AdamTS-B (ADAM metallopeptidase with thrombospondin type 1 motif B): implicated via orthology, IEA based on Adamts10 (Mmu)

Disease: Weill-Marchesani syndrome
A syndrome characterized by short stature, brachycephaly and other facial abnormalities, brachydactyly, joint stiffness and distinctive ocular abnormalities.
Identifier: DOID:0050475
Synonyms: congenital mesodermal dysmorphodystrophies; congenital mesodermal dysmorphodystrophy; congenital mesodermal dystrophy; Marchesani Syndrome; Marchesani-Weill syndromes; spherophakia brachymorphia syndrome
Parent terms: is a autosomal genetic disease; is a syndrome; is a Hereditary Eye Diseases; is a Multiple Abnormalities; is a Dwarfism
Child terms with annotated genes: Weill-Marchesani syndrome 1 (1)
